Organism: Bos taurus
Source: Gene Ontology annotations
Aspect: molecular function
Evidence codes: IEA electronic annotation

Genes annotated directly (2):
- HMGCLL1 (3-hydroxy-3-methylglutaryl-CoA lyase like 1): enables, IEA
- HMGCL (3-hydroxy-3-methylglutaryl-CoA lyase): enables, IEA

Further genes annotated to more specific terms (4):
NPL, TYW1, HOGA1, CLYBL

GO term: oxo-acid-lyase activity
Catalysis of the cleavage of a C-C bond by other means than by hydrolysis or oxidation, of a 3-hydroxy acid.
Identifier: GO:0016833
Synonyms: oxo-acid lyase activity; oxoacid lyase activity
Parent terms: is a carbon-carbon lyase activity
Child terms with annotated genes: hydroxymethylglutaryl-CoA lyase activity (2); (R,S)-4-hydroxy-2-oxoglutarate aldolase activity (1); N-acetylneuraminate lyase activity (1); (S)-citramalyl-CoA lyase activity (1); tRNA-4-demethylwyosine synthase activity (1); (4S)-4-hydroxy-2-oxoglutarate aldolase activity (1)
